Relations of Homo sapiens H1-10 in curated interaction databases, through Pathway Commons

H1-10 interacts with AATF (BioGRID) [PMID 31363146]; ACE2 (BioGRID) [PMID 36057605]; ACTC1 (BioGRID) [PMID 30890647]; AGR2 (BioGRID) [PMID 30575818]; AIFM1 (IntAct/BioGRID) [PMID 29568061]; AIM2 (IntAct/BioGRID) [PMID 25665578]; ANK3 (IntAct/BioGRID) [PMID 30021884]; APEH (BioGRID) [PMID 22863883]; ARIH2 (BioGRID) [PMID 31253590]; ARPC1B (BioGRID) [PMID 36380368]; ARRB1 (IntAct/BioGRID) [PMID 17620599]; ARRB2 (IntAct/BioGRID) [PMID 17620599]; ATG4B (BioGRID) [PMID 35271311]; BAP1 (BioGRID) [PMID 35446349]; BIRC3 (BioGRID) [PMID 30948266]; BMI1 (IntAct/BioGRID) [PMID 24457600, 26468281, 34316702]; BMP4 (BioGRID) [PMID 27684187]; BRD2 (BioGRID) [PMID 31753913]; BRD4 (BioGRID) [PMID 31239290]; BRD7 (BioGRID) [PMID 30940648]; CALM1 (BioGRID) [PMID 35271311]; CALM2 (BioGRID) [PMID 35271311]; CALM3 (BioGRID) [PMID 35271311]; CALU (BioGRID) [PMID 35831314]; CAND1 (IntAct/BioGRID) [PMID 21145461].
H1-10 interacts with CAPRIN1 (BioGRID) [PMID 35271311]; CAPZB (BioGRID) [PMID 35271311]; CBX6 (IntAct) [PMID 21282530]; CBX8 (IntAct/BioGRID) [PMID 26496610]; CCNF (BioGRID) [PMID 36114006]; CDC42 (BioGRID) [PMID 31478661]; CDH1 (BioGRID) [PMID 25468996]; CDK7 (BioGRID) [PMID 36042349]; CENPA (BioGRID) [PMID 34079125]; CEP135 (IntAct) [PMID 35709258]; CEP250 (BioGRID) [PMID 23443559]; CEP63 (IntAct) [PMID 35709258]; CFTR (IntAct/BioGRID) [PMID 26618866, 29924966]; CHD3 (BioGRID) [PMID 28977666]; CHD4 (BioGRID) [PMID 28977666]; CHEK1 (BioGRID) [PMID 35271311]; CHMP4B (BioGRID) [PMID 31586073]; CIT (BioGRID) [PMID 31586073]; COQ2 (IntAct/BioGRID) [PMID 29128334]; COX15 (IntAct/BioGRID) [PMID 29128334]; CPA3 (IntAct/BioGRID) [PMID 30021884]; CTCF (BioGRID) [PMID 35271311]; CTTN (BioGRID) [PMID 35271311]; CUL1 (IntAct/BioGRID) [PMID 21145461]; CUL3 (BioGRID) [PMID 35563538].
H1-10 interacts with CUL7 (BioGRID) [PMID 24711643]; CYLD (BioGRID) [PMID 27591049]; DDRGK1 (BioGRID) [PMID 32807901]; DDX17 (HPRD) [PMID 15848144]; DDX21 (BioGRID) [PMID 35271311]; DDX23 (HPRD) [PMID 15848144]; DDX24 (BioGRID) [PMID 35864588]; DDX5 (HPRD) [PMID 15848144]; DDX6 (BioGRID) [PMID 35271311]; DHX9 (HPRD) [PMID 15848144]; DIMT1 (BioGRID) [PMID 27684187]; DLD (IntAct/BioGRID) [PMID 29128334]; DLST (IntAct/BioGRID) [PMID 29128334]; DNAJC2 (BioGRID) [PMID 33957083, 35271311]; DNAJC8 (BioGRID) [PMID 33957083]; DNM2 (BioGRID) [PMID 35271311]; DOT1L (BioGRID) [PMID 20431927, 35850772]; DRG1 (BioGRID) [PMID 35271311]; DYRK1A (BioGRID) [PMID 30773093]; E2F1 (IntAct) [PMID 34591642]; ECT2 (BioGRID) [PMID 31586073]; EED (BioGRID) [PMID 24457600]; EFTUD2 (BioGRID/HPRD) [PMID 15848144, 28515276]; EGFR (IntAct/BioGRID) [PMID 24189400, 24797263]; EIF2S3 (BioGRID) [PMID 35271311].
H1-10 interacts with EIF3B (BioGRID) [PMID 35271311]; ELAVL1 (HPRD) [PMID 15848144]; ENY2 (BioGRID) [PMID 35271311]; EPHA1 (IntAct/BioGRID) [PMID 35384245]; EPN1 (BioGRID) [PMID 35271311]; EPN2 (BioGRID) [PMID 35271311]; ESCO2 (BioGRID) [PMID 30779731]; ESR1 (BioGRID) [PMID 33731348]; ESR2 (BioGRID) [PMID 29509190]; EXOSC4 (BioGRID) [PMID 22863883]; EZH2 (BioGRID) [PMID 36517590]; FAF1 (BioGRID) [PMID 28443643]; FAM90A1 (IntAct) [PMID 35016035]; FANCD2 (BioGRID) [PMID 31180492]; FBL (HPRD) [PMID 15848144]; FBXW7 (BioGRID) [PMID 33658012]; FNBP1 (BioGRID) [PMID 35271311]; FZR1 (BioGRID) [PMID 33306668]; G3BP1 (BioGRID) [PMID 26777405]; G3BP2 (BioGRID) [PMID 35271311]; GABARAP (IntAct) [PMID 20562859]; GABARAPL1 (IntAct) [PMID 20562859]; GABARAPL2 (IntAct) [PMID 20562859]; GRB10 (IntAct/BioGRID) [PMID 31980649]; GRSF1 (BioGRID) [PMID 29395067, 32877691].
H1-10 interacts with GRWD1 (BioGRID) [PMID 29991511]; GSPT1 (BioGRID) [PMID 35271311]; H1-0 (IntAct/BioGRID) [PMID 24981860]; H1-2 (BioGRID/HPRD) [PMID 15848144, 22939629]; H1-3 (BioGRID) [PMID 33961781]; H1-5 (BioGRID) [PMID 22863883]; H2AB2 (BioGRID) [PMID 33961781]; H2AB3 (BioGRID) [PMID 33961781]; H2AC12 (IntAct/BioGRID) [PMID 30021884]; H2AC14 (IntAct/BioGRID) [PMID 30021884]; H2AC21 (IntAct/BioGRID) [PMID 30021884]; H2AC4 (BioGRID) [PMID 27248496]; H2AC8 (BioGRID) [PMID 27248496]; H2BC21 (BioGRID) [PMID 35271311]; H3-4 (IntAct/BioGRID) [PMID 30021884]; H3C1 (IntAct/BioGRID) [PMID 29568061]; H3C10 (IntAct/BioGRID) [PMID 29568061]; H3C11 (IntAct/BioGRID) [PMID 29568061]; H3C12 (IntAct/BioGRID) [PMID 29568061]; H3C2 (IntAct/BioGRID) [PMID 29568061]; H3C3 (IntAct/BioGRID) [PMID 29568061]; H3C4 (IntAct/BioGRID) [PMID 29568061]; H3C6 (IntAct/BioGRID) [PMID 29568061]; H3C7 (IntAct/BioGRID) [PMID 29568061]; H3C8 (IntAct/BioGRID) [PMID 29568061].
H1-10 interacts with H4C1 (BioGRID) [PMID 30804502]; H4C11 (BioGRID) [PMID 30804502]; H4C12 (BioGRID) [PMID 30804502]; H4C13 (BioGRID) [PMID 30804502]; H4C14 (BioGRID) [PMID 30804502]; H4C15 (BioGRID) [PMID 30804502]; H4C16 (BioGRID) [PMID 30804502]; H4C2 (BioGRID) [PMID 30804502]; H4C3 (BioGRID) [PMID 30804502]; H4C4 (BioGRID) [PMID 30804502]; H4C5 (BioGRID) [PMID 30804502]; H4C6 (BioGRID) [PMID 30804502]; H4C8 (BioGRID) [PMID 30804502]; H4C9 (BioGRID) [PMID 30804502]; HDAC11 (IntAct/BioGRID) [PMID 23752268]; HDAC6 (BioGRID) [PMID 35676659]; HDAC9 (IntAct/BioGRID) [PMID 23752268]; HDGF (IntAct/BioGRID) [PMID 21907836]; HELLS (BioGRID) [PMID 33288900]; HEXIM1 (BioGRID) [PMID 29845934]; HMGA1 (BioGRID) [PMID 35271311]; HMGB2 (BioGRID) [PMID 35271311]; HMGN5 (BioGRID) [PMID 35271311]; HNRNPA1 (BioGRID/HPRD) [PMID 15848144, 25324306]; HNRNPA2B1 (HPRD) [PMID 15848144].
H1-10 interacts with HNRNPA3 (HPRD) [PMID 15848144]; HNRNPC (HPRD) [PMID 15848144]; HNRNPD (BioGRID) [PMID 26318153]; HNRNPK (HPRD) [PMID 15848144]; HNRNPL (HPRD) [PMID 15848144]; HNRNPR (HPRD) [PMID 15848144]; HNRNPU (IntAct/BioGRID/HPRD) [PMID 15848144, 26496610]; IFI16 (IntAct/BioGRID) [PMID 25665578, 31665637]; IFI44L (HPRD) [PMID 15848144]; IL7R (BioGRID) [PMID 23151878]; ILF3 (BioGRID) [PMID 35271311]; IPO7 (BioGRID) [PMID 35271311]; JUN (IntAct) [PMID 25609649]; KDM2A (IntAct/BioGRID) [PMID 24981860]; KLF16 (IntAct/BioGRID) [PMID 35140242]; KMT5A (IntAct/BioGRID) [PMID 24981860]; KPNB1 (BioGRID) [PMID 35271311]; KRR1 (BioGRID) [PMID 33961781]; L1TD1 (IntAct) [PMID 25702638]; LARP7 (BioGRID) [PMID 26725010, 29845934]; LIN28A (IntAct) [PMID 34816099]; MAP3K14 (IntAct/BioGRID) [PMID 31980649]; MAP4K4 (BioGRID) [PMID 35271311]; MAPK1 (IntAct/BioGRID) [PMID 31980649]; MAPT (IntAct/BioGRID) [PMID 26269332, 35063084].
H1-10 interacts with MBD5 (BioGRID) [PMID 36180891]; MBD6 (BioGRID) [PMID 36180891]; MEN1 (BioGRID) [PMID 35850772]; MESD (IntAct/BioGRID) [PMID 30021884]; METAP2 (BioGRID) [PMID 35271311]; METTL18 (BioGRID) [PMID 23349634]; MKI67 (HPRD) [PMID 15848144]; MNDA (IntAct/BioGRID) [PMID 25665578]; MST1R (IntAct/BioGRID) [PMID 35384245]; MSX2 (BioGRID) [PMID 35356984]; MYBBP1A (BioGRID) [PMID 33961781]; MYC (BioGRID) [PMID 29467282, 35013218]; MYCN (BioGRID) [PMID 35013218]; MYO1E (BioGRID) [PMID 35271311]; NCK1 (BioGRID) [PMID 35271311]; NCKAP1 (BioGRID) [PMID 35271311]; NCL (BioGRID/HPRD) [PMID 15848144, 27049334]; NECAP1 (BioGRID) [PMID 35271311]; NFX1 (BioGRID) [PMID 31059266]; NMI (BioGRID) [PMID 22863883]; NOLC1 (HPRD) [PMID 15848144]; NONO (HPRD) [PMID 15848144]; NOP2 (HPRD) [PMID 15848144]; NOP56 (IntAct/BioGRID) [PMID 12777385, 26496610]; NPM1 (IntAct/BioGRID/HPRD) [PMID 15848144, 20431927, 26496610, 35271311].
H1-10 interacts with NR2C2 (BioGRID) [PMID 30463901]; NTRK1 (BioGRID) [PMID 25921289]; NUCKS1 (BioGRID) [PMID 35271311]; NUDCD2 (BioGRID) [PMID 32665550]; NUMA1 (BioGRID) [PMID 35271311]; NUP43 (BioGRID) [PMID 37689310]; OBSL1 (BioGRID) [PMID 24711643]; OCRL (IntAct) [PMID 25107275]; OTUD6B (BioGRID) [PMID 36059274]; PABPC1 (BioGRID) [PMID 24981860]; PAFAH1B1 (BioGRID) [PMID 37689310]; PAK4 (IntAct) [PMID 29100370]; PARP1 (HPRD) [PMID 15848144]; PAXIP1 (BioGRID) [PMID 22990118]; PDHA1 (IntAct/BioGRID) [PMID 29128334]; PDZD8 (BioGRID) [PMID 35271311]; PHB1 (BioGRID) [PMID 27025967]; PIAS1 (HPRD) [PMID 15848144]; PLEKHA4 (BioGRID) [PMID 31091453]; POC5 (IntAct) [PMID 35709258]; POLR2B (BioGRID) [PMID 35831314]; PRC1 (BioGRID) [PMID 31586073]; PRKDC (HPRD) [PMID 15848144]; PRKN (BioGRID) [PMID 35256949]; PRMT1 (BioGRID) [PMID 34728620].
H1-10 interacts with PRPF40A (BioGRID) [PMID 35831314]; PRPF8 (HPRD) [PMID 15848144]; PSPC1 (BioGRID) [PMID 35271311]; PYHIN1 (IntAct/BioGRID) [PMID 25665578]; RACK1 (BioGRID) [PMID 35271311]; RAD18 (BioGRID) [PMID 31076518]; RANBP9 (BioGRID) [PMID 35833506]; RARA (BioGRID) [PMID 20431927, 26496610, 35271311]; RBM39 (BioGRID) [PMID 28302793]; RBM8A (BioGRID) [PMID 35271311]; RBX1 (BioGRID) [PMID 30349055]; RC3H1 (BioGRID) [PMID 30209976]; RC3H2 (BioGRID) [PMID 30209976]; RECQL4 (BioGRID) [PMID 29229926]; REST (BioGRID) [PMID 27976729]; RIGI (BioGRID) [PMID 32513696]; RIOK1 (BioGRID) [PMID 21081503]; RNF113A (BioGRID) [PMID 35819319]; RNF168 (IntAct/DIP) [PMID 26503038]; RNF2 (BioGRID) [PMID 24457600]; RNF4 (BioGRID) [PMID 29180619]; RPL10 (IntAct/BioGRID) [PMID 26496610]; RPL11 (BioGRID) [PMID 35271311]; RPL13 (BioGRID) [PMID 35271311]; RPL19 (BioGRID) [PMID 35271311].
H1-10 interacts with RPL23A (BioGRID) [PMID 24981860]; RPL31 (BioGRID) [PMID 34079125]; RPL35 (BioGRID) [PMID 24981860]; RPL36 (BioGRID) [PMID 24981860]; RPL4 (BioGRID) [PMID 35271311]; RPL5 (BioGRID) [PMID 35271311]; RPL7A (BioGRID) [PMID 24981860]; RPP30 (BioGRID) [PMID 35831314]; RPS10 (BioGRID) [PMID 33961781]; RPS16 (BioGRID) [PMID 35271311]; RPS19 (BioGRID) [PMID 33961781]; RPS24 (BioGRID) [PMID 34079125]; RPS27A (DIP) [PMID 26503038]; RPS6 (IntAct/BioGRID) [PMID 29568061]; RRP12 (BioGRID) [PMID 26344197]; RRP1B (IntAct/BioGRID) [PMID 19710015, 20926688]; RSL1D1 (BioGRID) [PMID 26344197]; RUFY1 (BioGRID) [PMID 36282215]; SEC61B (BioGRID) [PMID 35271311]; SF3B1 (HPRD) [PMID 15848144]; SF3B3 (HPRD) [PMID 15848144]; SFPQ (HPRD) [PMID 15848144]; SHMT2 (BioGRID) [PMID 22863883]; SIRT7 (BioGRID) [PMID 22586326]; SMARCB1 (IntAct) [PMID 30108113].
H1-10 interacts with SMTNL1 (IntAct/BioGRID) [PMID 30021884]; SNRNP200 (HPRD) [PMID 15848144]; SNRNP70 (BioGRID) [PMID 29802200, 35831314]; SNRPA1 (HPRD) [PMID 15848144]; SOAT1 (IntAct/BioGRID) [PMID 29128334]; SOD1 (IntAct/BioGRID) [PMID 29128334]; SOX2 (BioGRID) [PMID 34732716]; SP100 (IntAct/BioGRID) [PMID 30021884]; SPRTN (BioGRID) [PMID 23254330]; SRP19 (BioGRID) [PMID 35271311]; SRP68 (BioGRID) [PMID 35271311]; SRP72 (BioGRID) [PMID 35271311]; SRP9 (BioGRID) [PMID 35271311]; SRSF1 (HPRD) [PMID 15848144]; SRSF5 (BioGRID) [PMID 33961781]; SUZ12 (BioGRID) [PMID 24457600]; TARDBP (BioGRID) [PMID 20020773]; TCOF1 (HPRD) [PMID 15848144]; TM9SF4 (IntAct/BioGRID) [PMID 26496610]; TMEM276 (BioGRID) [PMID 22863883]; TNF (BioGRID) [PMID 27545878]; TOP1 (IntAct/BioGRID/HPRD) [PMID 15848144]; TOP2A (HPRD) [PMID 15848144]; TPT1 (BioGRID) [PMID 35271311]; TRIM25 (IntAct) [PMID 28169297].
H1-10 interacts with TRIM29 (BioGRID) [PMID 26381412]; TRIM67 (BioGRID) [PMID 36215168]; UBA52 (DIP) [PMID 26503038]; UBB (DIP) [PMID 26503038]; UBC (IntAct/DIP) [PMID 26503038]; UFL1 (BioGRID) [PMID 32807901]; UVSSA (BioGRID) [PMID 32355176]; VCAM1 (IntAct) [PMID 22623428]; VCP (BioGRID) [PMID 29540532]; VDAC1 (IntAct/BioGRID) [PMID 29128334]; VPS26A (BioGRID) [PMID 22863883]; VRK1 (BioGRID) [PMID 28927264]; WDR5 (BioGRID) [PMID 33022573]; WWP2 (BioGRID) [PMID 31048545]; XBP1 (IntAct/BioGRID) [PMID 20211142]; YAP1 (BioGRID) [PMID 25796446]; YBX1 (IntAct) [PMID 25497084]; ZBTB2 (BioGRID) [PMID 33301849]; ZC3H18 (IntAct/BioGRID) [PMID 29298432]; ZDHHC5 (IntAct) [PMID 31402609]; ZEB1 (BioGRID) [PMID 34462429]; ZFTRAF1 (BioGRID) [PMID 22863883]; ZNF330 (BioGRID) [PMID 34079125]; ZNF746 (BioGRID) [PMID 25315684]; ZRANB1 (BioGRID) [PMID 35944360].
H1-10 is in a complex with ACTA2 (CORUM) [PMID 12777385]; ACTG2 (CORUM) [PMID 12777385]; BRIX1 (CORUM) [PMID 12777385]; DDX21 (CORUM) [PMID 12777385]; DHX9 (CORUM) [PMID 12777385]; EBNA1BP2 (CORUM) [PMID 12777385]; EEF1A1 (CORUM) [PMID 12777385]; EEF2 (CORUM) [PMID 12777385]; FBL (CORUM) [PMID 12777385]; GNL3 (CORUM) [PMID 12777385]; H1-3 (CORUM) [PMID 12777385]; H2BC14 (CORUM) [PMID 12777385]; HNRNPA1 (CORUM) [PMID 12777385]; HNRNPM (CORUM) [PMID 12777385]; HNRNPU (CORUM) [PMID 12777385]; IGF2BP1 (CORUM) [PMID 12777385]; ILF2 (CORUM) [PMID 12777385]; ILF3 (CORUM) [PMID 12777385]; LUC7L2 (CORUM) [PMID 12777385]; LYAR (CORUM) [PMID 12777385]; MYBBP1A (CORUM) [PMID 12777385]; NAP1L1 (CORUM) [PMID 12777385]; NCL (CORUM) [PMID 12777385]; NOLC1 (CORUM) [PMID 12777385]; NOP56 (CORUM) [PMID 12777385].
H1-10 is in a complex with NOP58 (CORUM) [PMID 12777385]; NPM1 (CORUM) [PMID 12777385]; PWP1 (CORUM) [PMID 12777385]; RBM28 (CORUM) [PMID 12777385]; RPL10 (CORUM) [PMID 12777385]; RPL10A (CORUM) [PMID 12777385]; RPL11 (CORUM) [PMID 12777385]; RPL12 (CORUM) [PMID 12777385]; RPL13 (CORUM) [PMID 12777385]; RPL13A (CORUM) [PMID 12777385]; RPL14 (CORUM) [PMID 12777385]; RPL15 (CORUM) [PMID 12777385]; RPL17 (CORUM) [PMID 12777385]; RPL18 (CORUM) [PMID 12777385]; RPL18A (CORUM) [PMID 12777385]; RPL19 (CORUM) [PMID 12777385]; RPL21 (CORUM) [PMID 12777385]; RPL22 (CORUM) [PMID 12777385]; RPL23 (CORUM) [PMID 12777385]; RPL23A (CORUM) [PMID 12777385]; RPL24 (CORUM) [PMID 12777385]; RPL26 (CORUM) [PMID 12777385]; RPL27 (CORUM) [PMID 12777385]; RPL27A (CORUM) [PMID 12777385]; RPL28 (CORUM) [PMID 12777385].
H1-10 is in a complex with RPL29 (CORUM) [PMID 12777385]; RPL3 (CORUM) [PMID 12777385]; RPL30 (CORUM) [PMID 12777385]; RPL31 (CORUM) [PMID 12777385]; RPL32 (CORUM) [PMID 12777385]; RPL35 (CORUM) [PMID 12777385]; RPL35A (CORUM) [PMID 12777385]; RPL36 (CORUM) [PMID 12777385]; RPL36A (CORUM) [PMID 12777385]; RPL37A (CORUM) [PMID 12777385]; RPL39 (CORUM) [PMID 12777385]; RPL4 (CORUM) [PMID 12777385]; RPL5 (CORUM) [PMID 12777385]; RPL6 (CORUM) [PMID 12777385]; RPL7 (CORUM) [PMID 12777385]; RPL7A (CORUM) [PMID 12777385]; RPL8 (CORUM) [PMID 12777385]; RPL9 (CORUM) [PMID 12777385]; RPL9P7 (CORUM) [PMID 12777385]; RPL9P8 (CORUM) [PMID 12777385]; RPLP0 (CORUM) [PMID 12777385]; RPLP1 (CORUM) [PMID 12777385]; RPLP2 (CORUM) [PMID 12777385]; RPS11 (CORUM) [PMID 12777385]; RPS12 (CORUM) [PMID 12777385].
H1-10 is in a complex with RPS13 (CORUM) [PMID 12777385]; RPS14 (CORUM) [PMID 12777385]; RPS15 (CORUM) [PMID 12777385]; RPS15A (CORUM) [PMID 12777385]; RPS16 (CORUM) [PMID 12777385]; RPS17 (CORUM) [PMID 12777385]; RPS18 (CORUM) [PMID 12777385]; RPS2 (CORUM) [PMID 12777385]; RPS23 (CORUM) [PMID 12777385]; RPS24 (CORUM) [PMID 12777385]; RPS29 (CORUM) [PMID 12777385]; RPS3A (CORUM) [PMID 12777385]; RPS6 (CORUM) [PMID 12777385]; RPS7 (CORUM) [PMID 12777385]; RPS8 (CORUM) [PMID 12777385]; RPS9 (CORUM) [PMID 12777385]; RSL1D1 (CORUM) [PMID 12777385]; SCYL2 (CORUM) [PMID 12777385]; SLC25A5 (CORUM) [PMID 12777385]; SNU13 (CORUM) [PMID 12777385]; SRP14 (CORUM) [PMID 12777385]; SRPK1 (CORUM) [PMID 12777385]; TCOF1 (CORUM) [PMID 12777385]; TOP1 (CORUM) [PMID 12777385]; TUBA1A (CORUM) [PMID 12777385].
H1-10 is in a complex with TUBB1 (CORUM) [PMID 12777385]; TUFM (CORUM) [PMID 12777385]; U2AF1 (CORUM) [PMID 12777385]; U2AF2 (CORUM) [PMID 12777385]; YBX1 (CORUM) [PMID 12777385].